Phenotype: postocellar bristle
Species: Drosophila melanogaster
Database: FlyBase phenotype annotations (phenotypic class, or the anatomical structure affected)
Description: Large bristle of the adult dorsal head, located posterior and slightly lateral to the ocelli (Eichler et al., 2024). There is one of these on each side (Eichler et al., 2024).
Identifier: FBbt:00004126
Synonyms: PoOc bristle; postvertical bristle; postvertical seta
Parent terms: is a adult head bristle; is a macrochaeta; part of adult head capsule

Genes whose perturbation gives this phenotype (31):
- oc (ocelliless): oc<db>; oc<γa1> PMID:8582270; oc<otd-YH13> PMID:8582270; 4 more
- wt (welt): wt<1>
- Two-b (Two bristles): Two-b<1>
- ac (achaete): ac<Hw-49c>; ac<3B> PMID:10207068
- noc (no ocelli): noc<2> PMID:9175495; noc<7> PMID:9175495
- lfl (little fly-like): lfl<2>
- trx (trithorax): trx<E3> PMID:10224264; trx<Z16> PMID:10224264
- srd (small round): srd<1>
- shf (shifted): shf<ov>
- Oce (Ocellarless): Oce<1>
- ush (u-shaped): ush<SW42> PMID:9367989; ush<rev24> PMID:9367989; ush<rev3> PMID:9367989
- pvt (postverticalless): pvt<1>
- rmp (rumpled): rmp<1>
- sc (scute): sc<41i>; sc<ms16> PMID:10207068; sc<3>; 28 more
- LanA (Laminin A): LanA<160> PMID:8223265; LanA<216> PMID:8223265; LanA<81L> PMID:8223265; 1 more
- hh (hedgehog): hh<ts2> PMID:8674424; hh<ts2> (heat sensitive) PMID:10331974
- Ubx (Ultrabithorax): Ubx<A>
- vn (vein): vn<ddd-3> PMID:10331974
- pnr (pannier): pnr<MD237> PMID:8807299; pnr<MD237> PMID:11901120; pnr<D1> PMID:9367989; 5 more
- reticulated (reticulated): reticulated<1>
- tant (tantalus): tant<t7> PMID:11397012; tant<hs.PD> PMID:11397012; tant<hs.Tag:PAb240> PMID:11397012
- H (Hairless): H<11>; H<P1>; H<6>
- Fas2 (Fasciclin 2): Fas2<EB112> (somatic clone) PMID:7479828; Fas2<e76> PMID:7479828; Fas2<EB112> PMID:7479828
- Lg (Large): Lg<1>
- rst (roughest): rst<4>; rst<5>
- emc (extra macrochaetae): emc<D>
- mir-bft (bereft): mir-bft<24> PMID:12019237; mir-bft<6> PMID:12019237; mir-bft<225> PMID:12019237
- podK: podK<1>
- cni (cornichon): cni<1> PMID:16396907
- E(spl)m8-HLH (Enhancer of split m8, helix-loop-helix): E(spl)m8-HLH<K1K2mut> PMID:9735368
- crm (cramped): crm<sa> PMID:5713611; crm<sa2> PMID:5713611
